Organism: Homo sapiens
Source: DoRothEA, low-confidence levels D and E
Confidence scale: A (highest, curated) to E (lowest, predicted from motifs or co-expression)

Confidence E, positive mode of regulation (670):
NRP2, RNF150, BMPR2, ADAM33, LHFPL6, BAG2, PDZRN3, MEOX2, ITGA7, ABCC9, NAP1L3, MRAS, HSPB6, PCDHB12, NBEA, UVRAG, RSPO3, ITIH5, NKAIN2, ROR1, GSN, ALDH1A2, PTPN21, SYT11, PLD5,
FGF10, ADGRL3, TIMP3, PTN, STON1, GAS1, CYP2U1, CACNA2D1, RAB23, RFTN1, EFEMP2, ZNF385B, GLI3, ASTN1, SGCA, LRRK2, CCDC50, EDA, MGP, CDC42BPA, MAPK10, ARMCX1, STXBP1, CPQ, FHL5,
TLCD4, REV3L, PCDHGA5, PBX3, EPS8, PLCB1, USP11, COL8A1, LRRC49, FLNC, BMPR1A, PCDH9, SSBP2, ACKR3, SVEP1, LUM, CPEB1, FAM171B, DNAJC18, TBX18, PCDHGA2, NT5E, MAGI2, DSE, SDC2,
PBX1, FIGN, MFAP4, HSPB2, JCAD, SPRY1, LTBP4, BGN, PDLIM3, RPS6KB2, NAP1L5, ADGRL2, SPARC, F8, THRB, NFIA, ENOX1, DIP2C, DKK3, ID4, LDLRAD4, NACAD, ERC1, FERMT2, GUCY1B1,
AKT3, BMERB1, PARD3B, MICU3, OLFML3, NAV3, ZDHHC15, PARVA, TMEM245, A2M, TMOD1, ATP1A2, NECTIN3, FMOD, COL6A2, JHY, PKD2, NEXN, GLIS3, TSHZ2, CC2D2A, PLPP1, FAM13A, ATRNL1, KAT6B,
PRKD1, TGFBR3, TCF21, DIAPH2, PNMA2, AOC3, MITF, FGF1, TRPC1, MID2, ATP8B2, FMO2, PDE3A, PPP1R12B, BOC, GINM1, LPAR1, UST, PDE4DIP, SASH1, TCEAL3, DCBLD2, RGS7BP, BST1, TCF4,
RHOBTB3, ADAMTS3, DLC1, PCDHGB7, LURAP1L, ABLIM3, PROX1, DPYSL2, ADGRD1, PYGO1, IGFBP7, SPART, TSHZ3, ZFYVE9, SPRY2, AMPH, COL6A3, SSPN, CDON, DST, MAP7D3, SOX6, NRXN3, NXPH3, LPP,
DCLK2, SEMA6D, SYNPO2, GALNT16, TOR1AIP1, EBF3, KLHL13, HTRA1, ITGBL1, SESTD1, SSC5D, KIF13A, GNG12, LRFN5, ITGA9, ROBO1, INPP4B, LRCH2, KCTD12, MICU1, TMEM35B, ITGA11, FOXC2, ISLR, LARP6,
UNC5C, MARK1, CD34, FEZ1, C1S, COL4A4, RBPMS, STARD9, PABPC5, DACT3, CYTH3, SORCS2, SH3D19, UBE2E2, FGFR1, ABCA8, ABCA9, SOBP, VWC2, PAMR1, C11orf58, PMP22, ELMO3, NAALADL2, EBF2,
MEIS2, PALLD, FBLN1, NCAM1, SGCD, GPM6A, KANK2, PCDH7, FAM13C, ANK2, SLC8A1, ZNF704, PCDHB10, GLP2R, VSTM4, DAAM1, CALHM5, PCDH18, ANKRD40, AKAP12, SEMA3D, PLA2R1, PLCL1, MYLK, FAM229B,
SHISA4, GPC4, NECAB1, CRTAP, STXBP2, PLPP7, RNF180, LDOC1, FSTL1, FXYD6, DENND5A, FRY, KLHL23, DENND5B, NPR2, SMOC2, TRO, ZBTB10, TMEM237, DOK6, CDC42EP3, DPT, CPE, ARHGAP24, NEGR1,
DACT1, NR3C2, PRKCA, COL5A2, ADGRA2, PDGFRB, FKBP7, CDK15, DENND2A, YAP1, FAP, ACSS3, SMARCA1, FAM180A, IGF2, TCF7L1, OMD, EGFLAM, SNX18, CSRP1, SPON1, SRPX, RBFOX2, QKI, CDK14,
LTBP2, TMTC1, RADIL, EPHA3, MAMDC2, ITPR1, TACC1, FHOD3, GPM6B, PCDHB16, DMD, GUCY1A1, PTPN14, CAVIN1, GOLM2, SETBP1, PRNP, PTEN, FLRT2, PODN, VEGFC, LOX, RELN, ANGPTL1, GFRA1,
SERTM1, OSR1, FBLN5, SYT1, KLHL4, RCAN2, TTC7B, DOCK11, DDR2, CLIC4, CDO1, BCL2, VGLL3, CTSO, BCHE, COASY, BICC1, ZNF385D, APBB2, LONRF2, DNAJB4, GPC3, TXNDC15, POGLUT3, PGR,
SYNGR2, PCDHB11, RAI2, SMIM10, WEE1, MYOM1, NLGN1, RDX, AEBP1, MYADM, CCSER2, NOX4, JAM2, JAM3, SOD3, ABI3BP, PCOLCE2, PCDHB4, PGM5, CAV2, ADD1, DCLK1, WASF3, FILIP1L, FGF7,
EBF1, ITM2A, ANTXR2, PLCXD3, WWC2, DAPK1, CASQ2, ENAH, MBNL1, SGCE, TGFBR2, COL14A1, LRRC4C, POPDC1, CILP, DIPK2A, TWSG1, PRELP, PLCB4, F10, SGMS1, SLMAP, PLSCR4, BMPER, SLIT2,
DGKG, IL33, DIXDC1, GLT8D2, DLG2, ANK3, MBD5, COL21A1, TUSC3, ZFTA, FBXO17, NR2F2, ARHGEF25, FAT4, LTBP1, LAMC1, CDH6, CHRDL1, NID2, ADGRB3, ZNF423, LNP1, FGF2, MAOB, CACNA1C,
ARHGAP6, PDE1A, PIK3R1, PCDHB5, CALD1, ADAMTS5, CYBRD1, LRRN4CL, AIDA, IL17D, CEP112, SERPING1, PAM, IGFBP6, PRRX1, ABCA6, TCEAL4, MAP2, ADAMTS12, EFS, DPYSL3, HEG1, PKNOX2, FAM110B, RPS6KC1,
CCDC141, GDF10, KIAA1755, ELAPOR2, MATN2, NRN1, KIF3C, FER, TENM3, EDNRA, PCDHA10, COL1A2, SPARCL1, DCN, AXL, RAB9B, GXYLT2, LMO3, SEMA3A, METTL24, PRKG1, CD109, MXRA8, CTSK, RECK,
SPTBN1, SBF2, KCNE4, TMEM47, ADARB1, COL12A1, PDGFRL, ANGPT1, FBN1, SNAP91, NRK, KIAA1614, ECM2, TMEM255A, NPAS3, ZFHX4, CADPS2, ROCK2, C1QTNF2, ZEB1, TTC28, C7, PRICKLE1, PTGIS, ANO6,
ANTXR1, PCDHGA12, EID1, RASSF8, GHR, DZIP1, PPP1R12A, SULF1, MPDZ, PLAT, AGTR1, TMEFF2, LAMA4, VIPR2, EML1, ARMH4, CCDC3, LMOD1, RTN1, ASAP2, ZEB2, ZNF521, GUCY1A2, C1QTNF7, CNKSR2,
FHL1, PDE5A, MSRB3, JAZF1, DYNC1I1, OLFML1, FZD7, RAD21, TSPAN4, RERG, PIP4P2, FIBIN, COL6A1, FXYD2, VEGFD, GRK5, PLA2G5, PRR16, BBS9, LATS2, PLN, OLFM1, SYNE1, CAV1, BACE1,
NFIX, SPOCK1, CNTLN, ZFHX3, NR1D2, TUB, TGFB2, MAP1B, SLIT3, LCA5, CEP68, MEIS1, CAPN6, DGKB, SLC35F1, NFIB, RGL1, MFAP5, FGL2, BNC2, EPHA5, SOX5, GPC6, SEMA3C, EFNA5,
PRICKLE2, CLDN11, CPXM2, CFL2, PLXDC2, CNN1, ADAMTSL3, SCN7A, MN1, SLFN11, LRRC2, KATNAL1, FAM20B, CRYAB, ITSN1, LIX1L, TPBG, PCDHB15, ARHGAP10, GNB4, CARNS1, DSEL, RBM24, NTRK2, NTAN1,
EDIL3, DSTN, MEF2C, CLIP3, AFAP1L1, SHISA3, CAP2, ANGPTL7, NEO1, RBMS3, EPB41L2, PCDHGA3, PPFIBP1, CAB39L, COLGALT2, SGCB, GSDME, FOXP1, PTPN13, ARHGAP21, TIMP2, CPED1, PDGFD, TCAF1, OGN,
EVC2, SEPTIN7, CORO2B, FILIP1, ASPN, NOVA1, SFRP1, MYOC, CNRIP1, CAVIN2, MYH10, ARHGAP15, PDZRN4, GLG1, BHMT2, ADAM22, ANKS1B, FTO, FOXP2, BMPR1B, NR3C1, MMRN1, RUNX1T1, MYCT1, EFEMP1,
HRC, ANGPTL2, TCEAL7, CAMSAP2, AKAP6, ADCY5, SLC16A2, MRC2, ADAMTSL1, EIF4E3, ARHGEF17, ASXL3, CADM3, ZNF25, KCNT2, ZNF438, RAB30, FBXL7, ADCYAP1R1, EHBP1

Transcription factor: ZFPM2 (zinc finger protein, FOG family member 2)
